ENOSF1 (Homo sapiens): relations recorded in curated interaction databases

ENOSF1 interacts with ANO4 (BioGRID) [PMID 33961781]; CIP2A (BioGRID) [PMID 33961781]; HNRNPL (BioGRID) [PMID 28611215]; LRRC10 (IntAct/BioGRID) [PMID 28514442]; LTA4H (BioGRID) [PMID 35831314]; MYC (BioGRID) [PMID 35013218]; PRKN (BioGRID) [PMID 35256949]; PWP2 (BioGRID) [PMID 33961781]; SNX20 (IntAct/BioGRID) [PMID 28514442, 33961781]; TRIM25 (BioGRID) [PMID 29117863]; VENTX (BioGRID) [PMID 33961781].